Organism: Candida dubliniensis CD36
Source: Gene Ontology annotations
Aspect: cellular component
Evidence codes: IEA electronic annotation

Genes annotated directly: located in, IEA (19):
BNI1, CD36_06270, CDC14, CDC42, CNA1, COF1, CRN1, CST20, DBF2, GSC1, HOF1, IQG1, MLC1, MYO1, RGD1, RVS167, SEC8, TPD3, TPM2

Further genes annotated to more specific terms (6):
- BMH1 (14-3-3 family protein)
- ACT1 (actin)
- CDC10 (septin)
- CDC3 (septin)
- SAC6 (fimbrin)
- CDC12 (septin)

GO term: mitotic actomyosin contractile ring
A cytoskeletal structure composed of actin filaments, myosin, and myosin-associated proteins that forms beneath the plasma membrane of many cells, including animal cells and yeast cells, in a plane perpendicular to the axis of the mitotic spindle, i.e. the cell division plane. Ring contraction is associated with centripetal growth of the membrane that divides the cytoplasm of the two future daughter cells. In animal cells, the mitotic contractile ring is located inside the plasma membrane at the location of the cleavage furrow. In budding fungal cells, e.g. mitotic S. cerevisiae cells, the mitotic contractile ring forms beneath the plasma membrane at the mother-bud neck before mitosis.
Identifier: GO:0110085
Parent terms: is a actomyosin contractile ring
Child terms with annotated genes: mitotic actomyosin contractile ring, proximal layer (9); mitotic actomyosin contractile ring, intermediate layer (6); mitotic actomyosin contractile ring, distal actin filament layer (3)
